Organism: Homo sapiens
Source: Harmonizome dataset DisGeNET Gene-Disease Associations
Set type: disease
Association: gene-disease associations curated from genetic association studies
Measurement: genetic association by data aggregation from genome-wide association and other genetic association studies

Genes (20):
LHCGR, CD44, INHBB, CYP19A1, MPHOSPH6, MPZ, LGR6, GTF2A1L, BRD2, FOXL2, NR0B1, STON1-GTF2A1L, TSHR, INHA, GNAS, FSHR, NOBOX, POMC, CYP11B2, CYP11B1

Set: Familial Testotoxicosis
Link: https://www.disgenet.org/browser/0/1/0/C0342549
